Organism: Homo sapiens
Source: MSigDB 2026.2.Hs, Human Phenotype Ontology

Members (9):
GNE HINT1 LDB3 MYH7 NEB RTN2 SQSTM1 TIA1 TTN

Gene list: HP_WEAKNESS_OF_LONG_FINGER_EXTENSOR_MUSCLES
Weakness of long finger extensor muscles
Exact source: HP:0009077
